SOX15 (SRY-box transcription factor 15)
Homo sapiens, ChEA3 tissue library, urinary

Content: genes co-expressed with the factor in samples of this tissue

Co-expressed genes (300):
GJB5, SFN, GJB3, PKP1, HES2, ANXA8L1, LAMB3, CARD17P, DUSP7, ALOX15B, ANXA8, BNC1, KRT6B, GM2A, KRT5, DSG3, HR, GNA15, RHOD, PKP3, S100A2, RNASEH2CP1, CASP1P2, PGLYRP3, LYPD3,
MMP28, TRIM29, CYCSP6, CARD18, RP1-20N18.10, BICD2, S100A9, DSP, TMEM40, FABP5P7, PITX1, FABP5, S100A14, KRT15, CAPNS2, ANXA1, DSC3, SPRR2C, LAD1, KRT4, RHOV, SERPINB5, ZNF385A, S100A16, KRT6A,
IRF6, REEP4, PERP, TMEM79, LAMA3, CERS3, S100A8, FGFBP1, CLCA2, MYBPHL, FABP12, SMCP, SH3PXD2A, RPS2P25, VSNL1, MICALL1, PLEK2, SACK1C, ZNF750, C1orf74, LHX5, BARX2, CRYBG2, RP11-347H15.1, CSTA,
FOXL2, SLC25A5P4, PGLYRP4, ARHGEF34P, GPR87, CYMP, LY6D, RP11-754I20.1, ZP4, RP11-61D1.2, FERMT1, LGALS7B, ITGA6, SACK1G, NECTIN1, ADGRF4, TP53AIP1, RP11-69L16.6, P2RY2, PLEKHG5, PRYP3, MSLN, FOXN1, PITPNM3, ZNF185,
KRT16, SULT2B1, ALOXE3, PTHLH, IL20RB, ADH7, MREG, NLRP10, DUX4L7, CDH3, NOTCH1, PPP1R13L, PGBDF, AHNAK2, A2ML1, KRT16P4, SERPINB2, CASP1, AC012078.2, GBP6, GPR153, COL17A1, AC007742.3, ELOCP26, SERPINB1,
KRT13, PACSIN3, GABRQ, SPRR1B, CLTB, PRY, ITGB4, RP11-373A6.1, DUX4L20, DUX4L22, DUX4L23, DUX4L24, KRT14, CPA6, KCNK7, SERPINB3, FXYD5, ARHGEF37, HS3ST6, CDY5P, CDY9P, DUX4L8, CT45A10, RIN1, RIPK3,
HK1, PRICKLE3, PHLDA3, CRABP2, HSPB1, LIMK2, RNASE7, PLEKHN1, RP11-368J22.2, C19orf33, ST6GALNAC2, GM2AP1, SRY, OR7M1P, LAMC2, HNRNPA1P33, HEPHL1, ZBED2, RARG, DQX1, TNK1, FAT2, HCG4, OTOP3, RPL31P53,
NIBAN2, CNOT12, AC010677.5, TINCR, DUOX1, AC004951.5, RAB3D, CLEC2A, IPPK, LGI3, GPC1, EPHA1, TNS4, SLC6A10P, MALL, CALML3, PRSS12, JUP, PNLIPRP3, H3C4, PLP2, ANXA3, S100A11, EGFR, CELSR2,
RAB38, CAPNS1P1, SLC9A3P2, SDCBP2, MRGPRX3, CYSRT1, RP11-193H5.2, XDH, DUOXA1, HEBP2, MN1, VN1R21P, ALDH3B2, GUCY2D, SACK1B, GALNT3, FRMD8, KRT16P3, FXYD3, S100A10, KRT16P5, TP63, SDR16C5, H3C11, SLC2A1,
NSG1, CARS1P2, ZNF219, INKA1, TPBG, IL38, ADCY7, IL36B, ITPKC, ABI1, ARHGEF5, SAGE1, B3GNT5, CLMB, KRT16P6, DEFB126, MSGN1, SACK1H, PCDHB8, FUT3, NRARP, MKNK2, SERPINB7, PI4K2A, SLC26A2,
VPS4B, BCL9L, RAB7B, SERPINB8, PPL, NAA20, KDF1, FXYD6P1, SYTL1, MAGEA11, RP11-191A15.1, C22orf23, CAMSAP1, SPRR2A, INPP5D, HMGB3P8, KRT9, RP13-362E11.3, IGSF3, GALNT5, TRIM7, NOD2, PGM2, S1PR5, RP11-471N19.1,
RP11-572H4.1, NMU, PLD2, F3, GOLGA2P10, SDR9C7, GIPC1, TTLL11, KLK11, PRNP, RPS6KA1, RP11-48O20.5, BAIAP2L1, TTC22, KRT17, TAS2R60, TMPRSS11A, LRATD1, KRT6C, TBC1D2, CDCA4P2, CLDN7, LCE1F, GAST, S100A12
